# Antibody Secreting B cell, Peripheral blood

Organism: Homo sapiens
Source: CellMarker 2.0
Tissue: Peripheral blood
Condition: normal

Marker genes (2):
- CD27 (CD27 molecule): experiment (PMID 34621271)
- CD38 (CD38 molecule): experiment (PMID 34621271)

Papers: CyTOF-Enabled Analysis Identifies Class-Switched B Cells as the Main Lymphocyte Subset Associated With Disease Relapse in Children With Idiopathic Nephrotic Syndrome. Frontiers in immunology 2021 (PMID 34621271)
